Gene list: P granule localization defective WBPhenotype:0001302
Species: Caenorhabditis elegans
Database: WormEnrichr library Phenotypes WormBase 2018
Set type: genes associated with a phenotype

Genes (43):
air-1, rpn-1, mbk-2, B0336.7, atg-3, snr-1, mes-1, gpr-2, gpr-1, lgg-2, mep-1, mei-1, fasn-1, mex-3, msh-4, abts-1, snr-5, atg-4.1, nos-2, snr-2, snr-3, par-3, snr-7, mex-1, ima-3,
src-1, meg-1, lin-5, T02G5.11, sepa-1, pie-1, snr-4, him-14, par-2, par-5, lgg-3, atg-7, snr-6, par-6, nmy-2, par-1, lgg-1, par-4
